# autosomal recessive intellectual developmental disorder

Organism: Saccharomyces cerevisiae S288C
Source: Alliance of Genome Resources disease annotations
Evidence codes: IEA electronic annotation

A intellectual disability characterized by an autosomal recessive inheritance pattern.

Associated genes (7):
- BST1 (Bst1p): implicated via orthology, IEA based on PGAP1 (Hsa)
- DEG1 (pseudouridine synthase DEG1): implicated via orthology, IEA based on PUS3 (Hsa)
- LAS21 (mannose-ethanolamine phosphotransferase LAS21): implicated via orthology, IEA based on PIGG (Hsa)
- MLP1 (Mlp1p): implicated via orthology, IEA based on TPR (Hsa)
- MLP2 (Mlp2p): implicated via orthology, IEA based on TPR (Hsa)
- NAB2 (mRNA-binding protein NAB2): implicated via orthology, IEA based on Nab2 (Dme)
- SLH1 (RNA helicase): implicated via orthology, IEA based on ASCC3 (Hsa)

Further genes annotated to more specific terms (44):
ALT1 ALT2 CDC24 CIN1 EDC3 EFB1 ELP2 EMP46 EMP47 GPI13 GPI18 GPI2 GWT1 INM1 INM2 JHD2 LSM1 MNS1 MSW1 NAT3 NCL1 NEO1 OST3 OST6 PAN2
PEP7 PER1 PUS7 RCK2 RPT2 SES1 TAD3 TAF13 TAF2 TFC4 TRM1 TRM9 TRS120 TRS33 TSC13 UIP5 UPA1 UPA2 VAS1

Identifier: DOID:0060308
Synonyms: autosomal recessive mental retardation; autosomal recessive non-syndromic intellectual disability; autosomal recessive non-syndromic mental retardation
Parent terms: is a autosomal recessive disease; is a intellectual disability
Child terms with annotated genes: neurodevelopmental disorder with microcephaly, epilepsy, and brain atrophy (1); Kariminejad neurodevelopmental syndrome (1); early onset progressive encephalopathy with brain atrophy and thin corpus callosum (1); hyperphosphatasia with impaired intellectual development syndrome (4); neurodevelopmental disorder with language delay and seizures (1); neurodevelopmental disorder with spastic paraplegia and microcephaly (2); developmental delay with variable cardiac and renal congenital anomalies and dysmorphic facies (1); mitochondrial neurodevelopmental disorder with abnormal movements and lactic acidosis, with or without seizures (1); neurodevelopmental disorder with microcephaly, ataxia, and seizures (1); neurodevelopmental disorder with microcephaly, seizures, and cortical atrophy (1); FICUS syndrome (1); neurodevelopmental disorder with dysmorphic facies, brain anomalies, and seizures (1); neurodevelopmental disorder with poor growth, seizures, and brain abnormalities (2); neurodevelopmental disorder with thin corpus callosum, hypotonia, and absent language (1); Rafiq syndrome (1); autosomal recessive intellectual developmental disorder 13 (1); neurodevelopmental disorder with brain abnormalities, poor growth, and dysmorphic facies (1); autosomal recessive intellectual developmental disorder 5 (1); autosomal recessive intellectual developmental disorder 7 (2); autosomal recessive intellectual developmental disorder 14 (1); autosomal recessive intellectual developmental disorder 40 (1); autosomal recessive intellectual developmental disorder 50 (1); autosomal recessive intellectual developmental disorder 52 (3); autosomal recessive intellectual developmental disorder 56 (1); autosomal recessive intellectual developmental disorder 58 (1); autosomal recessive intellectual developmental disorder 59 (2); autosomal recessive intellectual developmental disorder 60 (1); glycosylphosphatidylinositol biosynthesis defect 16 (1); autosomal recessive intellectual developmental disorder 63 (1); autosomal recessive intellectual developmental disorder 65 (1); autosomal recessive intellectual developmental disorder 68 (1); autosomal recessive intellectual developmental disorder 71 (1); autosomal recessive intellectual developmental disorder 73 (1); intellectual developmental disorder with abnormal behavior, microcephaly, and short stature (1); neurodevelopmental disorder with poor growth, spastic tetraplegia, and hearing loss (1); neurodevelopmental disorder with poor growth and behavioral abnormalities (1)
